microRNA set: positive regulation of cell proliferation in bone marrow (GO:0071864)
Species: Rattus norvegicus
Database: miEAA, GO Annotations indirect mature

microRNAs (1):
- rno-let-7d-3p
